Organism: Xenopus laevis
Source: Gene Ontology annotations
Aspect: molecular function
Evidence codes: IEA electronic annotation

Genes annotated directly: enables, IEA (5):
- cel.2.L (carboxyl ester lipase L homeolog)
- cel.2.S (carboxyl ester lipase S homeolog)
- cel.L (carboxyl ester lipase, gene 1 L homeolog)
- cel.S (carboxyl ester lipase, gene 1 S homeolog)
- ldah.L (lipid droplet associated hydrolase L homeolog)

GO term: sterol ester esterase activity
Catalysis of the reaction: a sterol ester + H2O = a fatty acid + a sterol + H+.
Identifier: GO:0004771
Synonyms: sterol esterase activity
Parent terms: is a lipase activity; is a carboxylic ester hydrolase activity
